Organism: Homo sapiens
Source: miEAA, miRWalk GO mature

microRNAs (45):
- hsa-let-7b-5p
- hsa-let-7i
- hsa-let-7i-5p
- hsa-miR-1-3p
- hsa-miR-103a-3p
- hsa-miR-107
- hsa-miR-10a-5p
- hsa-miR-10b-5p
- hsa-miR-124-3p
- hsa-miR-125a-5p
- hsa-miR-125b-5p
- hsa-miR-128-3p
- hsa-miR-130a-3p
- hsa-miR-133a-3p
- hsa-miR-135b-5p
- hsa-miR-137-3p
- hsa-miR-145-5p
- hsa-miR-146a-5p
- hsa-miR-148a-3p
- hsa-miR-181a-5p
- hsa-miR-199a-5p
- hsa-miR-21-5p
- hsa-miR-221-3p
- hsa-miR-222-3p
- hsa-miR-223-3p
- hsa-miR-25-3p
- hsa-miR-26a-5p
- hsa-miR-26b-5p
- hsa-miR-27a-3p
- hsa-miR-30b-5p
- hsa-miR-324-3p
- hsa-miR-324-5p
- hsa-miR-330-5p
- hsa-miR-335-5p
- hsa-miR-346
- hsa-miR-361-5p
- hsa-miR-3615
- hsa-miR-375-3p
- hsa-miR-421
- hsa-miR-423-5p
- hsa-miR-484
- hsa-miR-513a-3p
- hsa-miR-877-3p
- hsa-miR-92a-3p
- hsa-miR-98-5p

microRNA set: GO0070373 negative regulation of erk1 and erk2 cascade
